forebrain marginal layer
Mus musculus, Alliance of Genome Resources curated wild-type expression

Identifier: EMAPA:32920
Parent terms: part of forebrain
Aspect: anatomical structure

Genes expressed here (4):
- Kit (Kit proto-oncogene receptor tyrosine kinase): (TS20, RNA in situ) PMID:1699718
- Mllt11 (myeloid/lymphoid or mixed-lineage leukemia; translocated to, 11): (TS19, immunohistochemistry) PMID:24839873
- Snca (synuclein, alpha): (TS20, immunohistochemistry) PMID:19885730; (TS17, immunohistochemistry) PMID:19885730
- Tubb3 (tubulin, beta 3 class III): (TS19, immunohistochemistry) PMID:24839873
